hsa-miR-624
Homo sapiens, Harmonizome dataset TargetScan Predicted Nonconserved microRNA Targets

microRNA 624. microRNAs (miRNAs) are short (20-24 nt) non-coding RNAs that are involved in post-transcriptional regulation of gene expression in multicellular organisms by affecting both the stability and translation of mRNAs. miRNAs are transcribed by RNA polymerase II as part of capped and polyadenylated primary transcripts (pri-miRNAs) that can be either protein-coding or non-coding. The primary transcript is cleaved by the Drosha ribonuclease III enzyme to produce an approximately 70-nt stem-loop precursor miRNA (pre-miRNA), which is further cleaved by the cytoplasmic Dicer ribonuclease to generate the mature miRNA and antisense miRNA star (miRNA*) products. The mature miRNA is incorporated into a RNA-induced silencing complex (RISC), which recognizes target mRNAs through imperfect base pairing with the miRNA and most commonly results in translational inhibition or destabilization of the target mRNA. The RefSeq represents the predicted microRNA stem-loop. [provided by RefSeq, Sep 2009] (NCBI Entrez Gene Database, 693209)

Link: http://www.targetscan.org/cgi-bin/targetscan/vert_70/targetscan.cgi?mirg=hsa-miR-624
Set type: microRNA
Association: target gene-microRNA associations predicted using nonconserved miRNA seed sequences
Measurement: association by computational motif search

Genes (327):
OGN, KDSR, SEMA6D, CD84, NAPEPLD, PRDM12, C8B, HACD4, ZNF616, CXCL9, NDUFAF2, BIVM, ECM2, TGDS, NUDCD1, DIRAS3, CCDC88A, ZNF28, SPTSSA, TEK, IHO1, ARAP2, KIF23, PRSS12, RAB29,
TRIAP1, ULBP1, IGF2, PCLO, IL36G, STARD5, CCDC121, C1orf185, NFIB, C9orf72, IL20, EMC3, NUDT2, DCUN1D5, TRPC4, ASB5, NFKBIZ, UBA6, PRR32, SLITRK6, DBF4, HTR2C, GCLM, PSD3, PRMT3,
FNBP4, EIF5B, NDC1, CEP290, ERICH1, TNS3, NAA16, GNA14, MPC2, PDCL, LY6K, C1orf74, RBM43, TMCO1, DSG4, LRIF1, FCGR2B, TUT4, GNAI1, PHF20L1, HOXD8, VDAC3, PRKACB, RPP38, OSBPL10,
SEMA4D, SP100, DNAJC19, ZYX, EMC2, SYNE1, CYP19A1, EEF1E1, LAMP2, PTGER4, ERC2, DRG1, ABHD17B, SPDYE6, PROK2, CDK17, PTPN22, PIK3AP1, CNOT1, PICALM, AGPS, SEPHS2, RIN2, MBL2, LRTOMT,
CD6, HEXIM1, ZNF12, RASA1, CROCC, GADL1, FARSA, AKNA, ZNF529, RCN1, MTR, ENPP6, ZNF468, STPG2, LEPROTL1, CCT6A, DHX58, SLC46A2, GUCY1A1, SPDYE5, KIF14, DEK, SUPT7L, KANSL1L, ERG,
ANKRD54, DRC8, PMAIP1, MMP1, MTMR7, ZNF574, ZNF514, ATP2A1, STX6, STX2, C7orf57, PIP4K2B, TMEM230, HUWE1, ABCA13, ZNF395, KCNA5, AKAP9, SAR1A, TDP1, PHKG2, TNFSF11, FAM219B, POGLUT3, LRRFIP2,
XCL1, BAG5, SUSD4, MUC7, BUB1B, MSR1, ZWILCH, ATG2B, CPD, KRTAP4-12, GIMAP6, MRPS11, ZNF212, EPDR1, CEP44, HPSE, GEN1, RACGAP1, TTC23L, GINS3, CEP350, PPME1, HNMT, METTL13, METTL21A,
HDIP1, NINJ1, TMEM9B, LYRM4, OLIG1, PCDHA9, LRRC2, ZNF77, NRK, AGPAT5, SCN7A, FGF9, KLHL32, NCOA2, DCLRE1B, P4HA2, ALDH3B2, SYNPR, SLC13A5, HGF, NABP1, LYSMD3, MCM6, TMEM50A, TCP10L,
CASP7, OSBPL1A, MAP7D2, AADACL3, HMGXB4, ATAD2, CCNYL1, CYLC2, ANKRD49, TP53BP2, UGT2B4, WWP1, DNAJC25, UGT2B28, BCCIP, WDR72, DNAI4, SELENOI, PGM2L1, AP1AR, FAM13C, IL31RA, GAGE1, CDC42EP4, RNF170,
UGT2B10, IL24, SPART, ANP32A, DEFA5, LRP1B, SFR1, SLC25A15, GDA, GZF1, OLFML3, NF1, KMO, ZBTB33, SMAD2, PLP1, MBLAC2, PTBP1, SDAD1, SALL1, ACAD8, FILIP1, EVI5, RSAD2, ATP6V0A1,
PRAG1, GPATCH2L, EFCAB14, FUT4, SH3BP2, SUMF1, FNDC3B, PBX1, LACTB2, SRRT, COL8A2, DCPH1, DCLK1, SAR1B, NR3C1, ATXN1, WDR43, TMED10, RAD23B, CBLB, SRRM1, MAP3K4, CHMP5, XIRP2, ZNF417,
PTCHD4, RTL9, RLIM, ITPRIP, SYT13, TMEM184B, EXOC7, CWC25, ADAM10, ALDH9A1, CAMSAP1, OXTR, MRPL19, GNG7, SDCBP, ARL5A, ZNF283, MRE11, CFAP161, ZNF587, DNAAF4, SLC16A1, KANSL2, DZIP3, PDGFRA,
TRIM36, MTAP, PCSK6, TTI1, KRABD4, LIPH, CRLF3, RRAS2, NCMAP, OGT, ZNF248, CRISPLD1, XKR9, LATS1, CHD4, ID2, KIAA1191, RNF114, RAB23, FRS2, C3orf80, MIA3, CENPN, MEAF6, MED31,
LIMK2, TUSC3
